Ghosal hematodiaphyseal syndrome
Xenopus tropicalis, Alliance of Genome Resources disease annotations

A syndrome characterized by increased bone density with predominant diaphyseal involvement and aregenerative corticosteroid-sensitive anemia that has material basis in homozygous or compound heterozygous mutation in TBXAS1 on chromosome 7q34.

Identifier: DOID:0112251
Synonyms: diaphyseal dysplasia-anemia syndrome; GHDD; Ghosal Hematodiaphyseal Dysplasia; Ghosal Syndrome; TBXAS1-RELATED CONDITION
Parent terms: is a autosomal recessive disease; is a syndrome; is a osteochondrodysplasia; is a Refractory Anemia
Evidence codes: IEA electronic annotation

Associated genes (1):
- tbxas1 (thromboxane A synthase 1): implicated via orthology, IEA based on TBXAS1 (Hsa)
